Organism: Homo sapiens
Source: ChEA3 tissue library, innate immunity
Content: genes co-expressed with the factor in samples of this tissue

Co-expressed genes (300):
ZNF551, KDM5A, ZNF17, MTF2, ZNF790, POLR2B, CDKAL1, CASP8AP2, IQCB1, ZNF484, ASF1A, UFL1, USP45, ZNF141, RBM27, ZNF175, ZNF225, ZNF518A, AP5M1, SYCP2L, MED20, ZNF24, SRBD1, ATAD2B, RP11-717K11.2,
ZNF680, ZNF776, WAPL, TASL, CEP192, SLC10A7, NCOA3, ZNF280C, BUB3, POLK, ZNF852, USP37, PPHLN1, RP11-582E3.4, NUP133, FRYL, TLR7, AMMECR1, SETDB1, SF3B1, ORC3, IGKJ1, XRCC5, NUP43, UTP6,
ZNF761, TRAPPC8, PARP8, SMG8, HMG20A, SMU1, RP11-189G24.2, ZBTB33, ZNF700, ZNF780B, RP11-449H3.3, ZNF45, ARMC8, PRPF40A, HMGN4, BIRC6, PIK3CG, ASB7, ZZZ3, ATP11B, ZNF182, GFM2, ZNF137P, MTERF1, C21orf91,
PPP6R3, FAM13B, INIP, PPP4R3B, TATDN3, SNRNP48, ERCC8, NGLY1, SUPT20H, PIK3R4, NUP50, AC018634.9, AQR, SETX, MRPS31P4, AGK, TMED8, AASDH, ADD3, EAF2, RHBDD1, ELF1, XRN2, MTRF1, SEPSECS,
RP11-1070B7.3, TMX1, RP4-641G12.3, SP3, C5orf34, CPSF3, AC011816.1, ZNF281, ZNF559, ZNF180, PEX2, ZNF221, IKZF1, LNPEP, VPS45, IFI44L, PIAS1, THUMPD1, PTCD3, PRORP, ZNF594, FIP1L1, SMCHD1, DNAJC16, CCDC66,
SLC30A6, ZGRF1, CPSF2, ANKAR, RELCH, ZNF256, BTAF1, FANCM, CNOT8, ZNF230, LARP7, C5orf22, TRUB1, DDX18, CEP295, ZNF727, TMEM209, MMADHC, AIRIM, STEEP1, ZNF627, EIF2S3, GAPT, NEK4, RP11-835E18.4,
SKIC3, ZNF699, DCLRE1A, COPA, CENPL, UBE4A, RMP64, MNAT1, STAMBPL1, SPOP, ITCH, RPAP3, RFX5, RP11-473O4.1, RP11-463D19.2, NVL, SUB1, ZNF528, RBBP4, CNOT1, PIBF1, CTD-2561J22.2, SCAF11, ARHGAP15, RP11-453E17.3,
ACTL6A, TMEM161B, ZNF235, RAP1GDS1, MRPS31, DR1, P2RY10, L3MBTL3, PDE7A, HIGD1A, GIN1, RP3-468K18.6, MYNN, SDHAF3, MON2, RP11-192M23.1, RAPGEF6, AP001342.1, RP11-244H3.4, CD2AP, COPB2, EIF3E, LBR, EAPP, PPP2R5C,
RPL21P119, INTS6, E2F3P1, MYL12A, HEATR5B, ZNF266, MALT1, QTRT2, MIS18BP1, ATE1, TMED2, TAS2R15P, KRIT1, UBR2, TAOK3, ZBTB35, GSTCD, TGS1, GTPBP8, POC5, DCAF1, TAS2R12P, MED23, DOP1A, AL109923.1,
SCLT1, SDAD1, NOC3L, ACAP2, SENP1, CAND1, EEF1A1P6, VIRMA, SMC6, MTREX, COIL, SLCO4C1, ZBED6, ZNF658, PRIM1, NAA35, FYTTD1, TFAM, WDR75, ATP6V0A2, GART, MFAP3, PDS5A, RBL2, COPB1,
METTL15, ACTR6, NIN, SPRTN, SMARCAD1, ABCC4, AP3M1, ZNF587B, XX-FW81066F1.2, MYOT, GEMIN5, DIS3, ZNF146, TYW1, TSSK4, RPL7, HNRNPF, FAABTP, TADA2A, DCK, AC084219.2, TASOR, ZNF782, BNIP2, CCT8,
SPTLC1, ZNF510, EIF2B1, ZNF543, OGFOD1, NCBP1, KCTD18, NBPF14, GPBP1L1, COG2, SAXO6, LY75-CD302, BAG4, ZNF567, PRIM2, ZNF805, AL356053.1, NFATC3, SIKE1, ATP6V1G1P4, TM9SF2, RP11-420A21.1, NIPBL, MARS1, VPS4B

Transcription factor: ZNF227 (zinc finger protein 227)
